Organism: Rattus norvegicus
Source: Gene Ontology annotations
Aspect: molecular function
Evidence codes: IEA electronic annotation; ISO sequence orthology

Genes annotated directly (1):
- Pigb (phosphatidylinositol glycan anchor biosynthesis, class B): enables, IEA; ISO

GO term: dol-P-Man:Man(2)GlcN-acyl-PI alpha-1,2-mannosyltransferase activity
Catalysis of the transfer of an alpha-D-mannosyl residue from dolichol-P-mannose to Man(2)-GlcN-acyl-PI, forming an alpha-(1->2)-D-mannosyl-D-mannose linkage. This transfers the third mannose to the GPI precursor.
Identifier: GO:0120564
Synonyms: glycosylphosphatidylinositol-mannosyltransferase III activity; GPI-MT-III activity
Parent terms: is a alpha-1,2-mannosyltransferase activity; is a GPI mannosyltransferase activity
